Organism: Homo sapiens
Source: Harmonizome dataset Kinase Library Serine Threonine Kinome Atlas
Set type: kinase
Association: substrate-kinase associations from high-thorughput phosphoproteomics data
Measurement: protein phosphorylation by PSPA

Genes (100):
LCK, IRS4, CORO1C, CNN1, RAF1, TEF, TIAM1, SYNJ2BP, E2F7, PLEC, TRPS1, PLPP1, PER2, TUSC2, GAD2, FNDC3B, MTCL1, VCP, MID1IP1, RASSF1, LMBRD2, CAMSAP3, YIF1A, GPRIN1, ARAP3,
ADCYAP1R1, DLC1, KTI12, IGF1R, TRIP12, METAP1, ARAF, SH3BP2, BLM, GTF2I, SF3B1, TCF20, RANBP2, PI4K2A, SLFN11, SRC, AKAP8, SHC1, TRIO, UBAP2, SMARCA2, CERT1, SIN3B, ZNF574, BCAM,
SAMD4B, PPHLN1, CDCA2, RELT, BMPER, PCM1, DSP, COL17A1, RASGRP2, CCDC186, BAIAP2L2, MAPT, IST1, HNRNPL, XRCC5, EEIG2, SPAST, DDA1, BCL2L11, EEPD1, HNRNPA3, USP6NL, PPIA, TRAK1, HNRNPM,
HSPA1B, UBAP2L, CASC3, PKM, MAVS, CDC25B, ANXA2, KIF14, GIT2, PSD4, TRAF2, BLVRA, PARN, TRIM28, SYNE2, CLIC1, GAB2, SRRM2, ARHGAP29, NHERF1, ARIH2, SIPA1L3, FRS2, TMEM51, SETD2

Gene set: MASTL
microtubule associated serine/threonine kinase-like. This gene encodes a microtubule-associated serine/threonine kinase. Mutations at this locus have been associated with autosomal dominant thrombocytopenia, also known as thrombocytopenia-2. Alternatively spliced transcript variants have been described for this locus. [provided by RefSeq, Feb 2010] (NCBI Entrez Gene Database, 84930)
